# GO0001938 positive regulation of endothelial cell proliferation

Organism: Mus musculus
Source: miEAA, miRWalk GO mature

microRNAs (44):
mmu-miR-150-5p, mmu-miR-122-5p, mmu-miR-758-3p, mmu-miR-669b-5p, mmu-miR-29c-3p, mmu-miR-9-5p, mmu-miR-223-3p, mmu-miR-31-5p, mmu-miR-324-3p, mmu-miR-26a-5p, mmu-miR-181a-5p, mmu-miR-362-5p, mmu-miR-190a-5p, mmu-miR-106b-5p, mmu-miR-34b-5p, mmu-miR-29b-3p, mmu-miR-149-5p, mmu-miR-541-5p, mmu-miR-124-3p, mmu-miR-301b-3p, mmu-mir-100, mmu-miR-20a-5p, mmu-miR-676-3p, mmu-miR-340-5p, mmu-miR-140-5p,
mmu-miR-107-3p, mmu-miR-7b-5p, mmu-miR-20b-5p, mmu-miR-93-5p, mmu-miR-24-3p, mmu-miR-27b-3p, mmu-miR-103-3p, mmu-miR-297a-5p, mmu-miR-136-5p, mmu-miR-17-5p, mmu-miR-19b-3p, mmu-miR-382-3p, mmu-miR-15a-5p, mmu-miR-128-3p, mmu-miR-29b-1-5p, mmu-miR-137-3p, mmu-miR-370-3p, mmu-miR-29a-3p, mmu-miR-16-5p
